Organism: Saccharomyces cerevisiae S288C
Source: Gene Ontology annotations
Aspect: biological process
Evidence codes: IDA direct assay; IEA electronic annotation; IMP mutant phenotype

Genes annotated directly (5):
- CUZ1 (Cuz1p): involved in, IMP PMID:29804830; IEA
- HSP104 (chaperone ATPase HSP104): involved in, IDA (part of cellular response to heat) PMID:24291094
- SBP1 (Sbp1p): acts upstream of or within, IDA PMID:35440550
- SKY1 (serine/threonine protein kinase SKY1): involved in, IDA PMID:31399582
- SSA1 (Hsp70 family ATPase SSA1): involved in, IDA (part of cellular response to heat) PMID:24291094

GO term: cytoplasmic stress granule disassembly
The disaggregation of a cytoplasmic stress granule into its constituent protein and RNA parts.
Identifier: GO:0035617
Parent terms: is a protein-RNA complex disassembly; is a organelle disassembly
